PMC11732233-mmc1.pdf-360-PBX2_PBX2
Homo sapiens, Harmonizome dataset Rummagene Transcription Factor Associations 2026

Study: PMC11732233
Set type: transcription factor
Association: gene-transcription factor associations from automated text-mining of biomedical literature
Measurement: association by text-mining

Genes (43):
ADORA1, AHSA1, AK2, CD86, CDC50B, CHTOP, CRHR1, CSE1L, DLG4, GART, INTS1, ITGB4, KIAA0319L, KIF5C, MAP3K9, MTMR1, MYL3, NAALADL1, NCOR2, NOTCH3, NRDE2, OLFML3, ORC4, OSBPL7, PARVB,
PCCA, PCGF1, PERP, PPP3CC, PRPF3, PRPH, PXN, SAC3D1, SAFB, SLC38A10, SLC39A8, SMPDL3A, SSX1, SUMO1, TGFB2, THBS1, THPO, UNG
